GO term: G protein-coupled peptide receptor activity
Species: Canis lupus familiaris
Database: Gene Ontology annotations
Description: Combining with a peptide and transmitting the signal across the membrane by activating an associated G-protein; promotes the exchange of GDP for GTP on the alpha subunit of a heterotrimeric G-protein complex.
Identifier: GO:0008528
Synonyms: G protein coupled peptide receptor activity; G-protein coupled peptide receptor activity; peptide receptor activity, G protein coupled; peptide receptor activity, G-protein coupled
Parent terms: is a peptide receptor activity; is a G protein-coupled receptor activity
Child terms with annotated genes: angiotensin receptor activity (3); urotensin II receptor activity (2); proteinase-activated receptor activity (5); bradykinin receptor activity (2); cholecystokinin receptor activity (2); endothelin receptor activity (2); glucagon receptor activity (3); melanocortin receptor activity (6); N-formyl peptide receptor activity (1); oxytocin receptor activity (1); vasopressin receptor activity (7); neuropeptide receptor activity (46); gastrin receptor activity (1); orexin receptor activity (2); G protein-coupled enkephalin receptor activity (1); dynorphin receptor activity (1); glucagon-like peptide 1 receptor activity (1); calcitonin family receptor activity (3)
Aspect: molecular function
Evidence codes: IBA biological aspect of ancestor; IEA electronic annotation

Genes annotated directly (1):
- TSHR (thyroid stimulating hormone receptor): enables, IEA; IBA

Genes annotated directly: enables, IBA; IEA (12):
- CRHR1 (corticotropin releasing hormone receptor 1)
- GHRHR (growth hormone releasing hormone receptor)
- GIPR (gastric inhibitory polypeptide receptor)
- GPR37 (G protein-coupled receptor 37)
- GPR37L1 (G protein-coupled receptor 37 like 1)
- LHCGR (luteinizing hormone/choriogonadotropin receptor)
- LTB4R2 (leukotriene B4 receptor 2)
- PTH1R (parathyroid hormone 1 receptor)
- PTH2R (parathyroid hormone 2 receptor)
- RXFP1 (relaxin family peptide receptor 1)
- RXFP2 (relaxin family peptide receptor 2)
- SCTR (secretin receptor)

Genes annotated directly: enables, IEA (23):
- ADCYAP1R1 (ADCYAP receptor type I)
- BRS3 (bombesin receptor subtype 3)
- CALCR (calcitonin receptor)
- CALCRL (calcitonin receptor like receptor)
- CRHR2 (corticotropin releasing hormone receptor 2)
- FSHR (follicle stimulating hormone receptor)
- GCGR (glucagon receptor)
- GLP1R (glucagon like peptide 1 receptor)
- GLP2R (glucagon like peptide 2 receptor)
- GPR150 (G protein-coupled receptor 150)
- GPR171 (G protein-coupled receptor 171)
- GPR84 (G protein-coupled receptor 84)
- GRPR (gastrin releasing peptide receptor)
- KISS1R (KISS1 receptor)
- LGR4 (leucine rich repeat containing G protein-coupled receptor 4)
- LGR5 (leucine rich repeat containing G protein-coupled receptor 5)
- LGR6 (leucine rich repeat containing G protein-coupled receptor 6)
- MLNR (motilin receptor)
- NMBR (neuromedin B receptor)
- S1PR2 (sphingosine-1-phosphate receptor 2)
- UTS2R (urotensin 2 receptor)
- VIPR1 (vasoactive intestinal peptide receptor 1)
- VIPR2 (vasoactive intestinal peptide receptor 2)

Further genes annotated to more specific terms (66):
AGTR1, AGTR2, AVPR1A, AVPR1B, AVPR2, BDKRB1, BDKRB2, CCKAR, CCKBR, CYSLTR1, CYSLTR2, EDNRA, EDNRB, F2R, F2RL1, F2RL2, F2RL3, FPR2, GAL, GALR2, GALR3, GPR139, GPR143, GPR83, HCRTR1,
HCRTR2, INPP5K, LOC106559928, MAS1, MC1R, MC2R, MC3R, MC4R, MC5R, MCHR2, NLRP6, NMUR1, NMUR2, NPBWR1, NPFFR1, NPFFR2, NPSR1, NPY1R, NPY2R, NPY4R, NPY5R, NTSR1, NTSR2, OPRD1, OPRK1,
OPRM1, OXTR, P2RY8, PRLHR, PROKR1, PROKR2, QRFPR, RAMP1, RXFP3, SSTR1, SSTR2, SSTR3, SSTR5, TACR1, TACR2, TACR3
